# intermediate stratum of RMa

Organism: Mus musculus
Source: Enrichr library Allen Brain Atlas
Set type: genes expressed above or below the brain average in a brain structure
Resource: http://www.brain-map.org/

Up-regulated or higher (301):
Aaas, Acrv1, Actl7b, Adam28, Adamts2, Adamtsl1, Adrb2, Afm, Akr1b10, Alkbh3, Alppl2, Amhr2, Angptl3, Angptl7, Anxa1, Apoc4, Aqp7, Arf6, Arg1, Arhgap6, Armcx3, Arpc1b, Art4, Asb15, Asb9,
Baiap2l2, Bet1, Bgn, Bmp10, Bpifa3, Brca2, Brd1, Btn2a2, C11ORF86, C17ORF104, C19ORF47, C1galt1, C1qtnf6, C2ORF49, C4ORF33, C6ORF211, Capn9, Casp9, Ccdc127, Ccl22, Ccne2, Cd180, Cd200r1, Cd300c, Cd300lf,
Cd320, Cd74, Cd79a, Cd93, Cdc14a, Cdc25c, Cdc42ep5, Cdh3, Cela1, Cenpq, Ces4a, Cetn3, Chad, Chrdl1, Chrm5, Chrnb1, Chtf18, Cideb, Cish, Ckap2l, Clcc1, Clrn3, Cmklr2, Cnga2, Col19a1,
Col4a5, Commd8, Cop1, Cox16, Cp, Creb3l3, Crebzf, Crip3, Crybg2, CSHL1, Csn2, Cst11, Cst8, Cth, Cxcl13, Cpn1, Cyp2e1, Cyp39a1, Cyp7a1, Daxx, Des, Dhrs7c, Dnajc24, Dpy19l2, Efcab5,
Egf, Emg1, Emp3, Eng, Ephx3, Exosc3, F3, Fah, Fam161b, Fam181b, Fbln1, Fbxo32, Fcgrt, Fgb, Fgf21, Fgfr4, Foxa1, Foxm1, Frem2, Frg1, Ftcd, Fzd2, G3bp1, G6pc1, Gdpd3,
Ghrhr, Gk2, Gnb1l, Gpa33, Gpr55, Gpx7, Gsta3, Gys2, H2az2, Hacl1, Haus4, Hdc, Hgd, Hhat, Hmgcs2, Hoxa10, Hoxd10, Hpx, Hyal1, Ifitm3, Igbp1, Igsf6, Il13ra2, Il1f10, Il1rn,
Il2rg, Il6ra, Inhbc, Ino80c, Isl2, Itln1, Jph2, Kera, Kif18b, Klkb1, Krt14, Lad1, Lair1, Lap3, Lgals3, Tgs1, Lmln, LOC81691, Lpxn, Lrch1, Lrrc10, MAGEA11, Mapkap1, Matn1, Mb,
Mbd3l1, Me2, Mepce, Mfsd6l, Mkrn1, Mpzl2, Ms4a8a, Mst1, Muc13, Mybpc2, Myl12b, Mylk, Myoc, Myocd, Ncapg2, Nfil3, Nfkb2, Nfyc, Nhlh1, Nipsnap3a, Nkg7, Nmrk1, Noxo1, Nr1h3, Ntsr1,
Nup155, Nupr1, Nutf2, Nyx, Oasl2, Odf2l, P2ry10, P3h1, Panx3, Parvg, Pcdha2, Pdgfrb, Pdk4, Peli2, Ggt1, Phospho2, Pilra, Pitx2, Pkd1l1, Plek2, Plekhf2, Pms1, Pnpla2, Pold2, Prdm9,
Prom2, Psmg2, Pts, Rbm11, Rbpms2, Rgs1, Rhebl1, Rnase10, Rnase4, Rnf135, Rpp21, Rps13, Rps27l, Rsbn1l, Rsu1, Rwdd2b, Rwdd4a, Ryr3, SAA2-SAA4, Sardh, Sass6, Scara5, Selp, Serp1, Serping1,
Sla2, Slc16a10, Slc17a2, Slc26a1, Slc5a11, Slc5a2, Slc6a12, Slc6a3, Slc7a5, SLCO1A2, Smad2, Smpd2, Sncaip, Spaca7, Stab1, Syk, Taar5, Tbx6, Tekt4, Tgfb1i1, Tgfbr1, Tm9sf4, Tmc6, Tmem209, Tmem79,
Tmem97, Tmprss11a, Tmprss11d, Tmprss7, Tmtc4, Tpmt, Ttll12, Twsg1, Txnrd2, UGT2B28, Ung, Upk1b, Vkorc1, Vps16, Vtn, Vwa1, Wdr55, Wif1, Ydjc, Ythdf2, Zbp1, Zdhhc4, Zfp354a, Zfp593, Zfp711,
Zfyve19

Down-regulated or lower (300):
Gnptab Plekhg4 Sclt1 Hkdc1 Spred2 Cdk8 Abhd6 Pkp2 Actr8 Acadvl Shc4 Cul9 Ap4s1 Rrp9 Usp47 Wdr64 Pold4 Ift88 Lgmn Safb2 Nploc4 Eif3h C19ORF10 Cplx1 Lrp12
KIAA1407 KIAA1377 Plekhm2 Rnf157 Pdcd2l Prkcq Barx1 Adcy9 KIAA1244 Trim9 Pold3 Tm9sf3 Nup188 Sall2 Mdfic Ier5l Tmx4 Camkk1 Zdhhc21 Pigw Lrriq1 Cpne4 Ccdc121 Opn4 Homer3
Mnat1 Tnrc18 Dgki Cfap184 Ndufa8 Polg Celsr2 Naa30 Rpf1 Htr1b Ces5a Plcxd3 Park7 Zfp804a Pds5a Nek7 Uba3 Kcnab1 Paqr9 Csad Dnttip1 Unc50 Tyw1 Lcn6 Tdp2
Pofut4 Mdh1b Jagn1 Rtn3 Prrt3 Dnajb7 ZNF358 Slc45a4 Vti1a Ahcyl1 Slc32a1 Topors Tmem102 Srp72 Gtpbp3 Pcdha12 Stac Abcc5 Tmem41a Gpr135 Actr1a Rp2 Zic3 Chpf Asprv1
Fgfr1op2 Ybx2 Akr1e1 Brsk2 Ppp4r4 Lin28a Tmed9 C7ORF43 Prpf39 Tbk1 Ska1 Vps26c Ripor1 C2ORF43 Pik3c2a Cnot7 Zfp775 Cuedc1 Ntaq1 Trmt61a Uxs1 Mip Osbpl6 Entrep2 Prr3
Pwwp2b Rnf20 Dpp8 Id4 Cic Tbc1d2 Abtb1 Fktn Mgat4a Zfp800 Acox3 Gad1 Upk3a Ywhaz Rasgrf2 Hsf1 Zfp385b Lypd6 Lgsn Gmppa Mfap3l Ubxn4 Dixdc1 Smc3 Med20
Jmjd6 Nek3 Mphosph10 Ccdc87 Vrk1 Trappc8 Hps1 Ufd1 Ankmy2 Trim37 Acvr1b Sgcb Nup214 Tnfrsf13b Ndufb11 Skp2 Plcb1 Tent4a Mettl1 Dync2i1 Abcg1 Cct5 Zfp62 Pdzd2 Gab3
Fbxw7 Adrm1 Oaz3 Wbp11 Cog4 Gkn2 Angptl4 Ralgps1 Prdm10 Pde10a Sst Dda1 Jmjd1c Psme4 Syvn1 Krt75 Ube4b KIAA0586 Ccdc92 Asxl1 Togaram1 Ankrd13c Phospho1 Stc1 Agpat4
Khnyn Cklf Plpbp Mafb Ehd3 Btbd2 Polr1h Wdr7 Tprg1 Impa1 Gal3st3 Virma Cfap53 Galr3 Ptrh1 Ttll1 Slc22a14 Golga1 Scube2 Gng3 Cacna2d4 Atp2b2 Crebbp Tnpo2 Aktip
C3ORF20 Ywhah Ddhd2 Ppp5c Upk1a Gpatch1 Nit1 Pccb Ticam2 Nptx1 Fbxl15 Atp13a1 Adcy1 Gpr141 Rev3l Ndufa2 Pin4 Ccdc91 Sgsh Spin4 Adgrl1 Lmtk2 Cd6 Twist1 Zfp366
Gpbp1 Cd8a Pcdhb6 Pigx Isg20l2 Lrrc4 SIAH1 Pdcd10 Por Dnai1 Tctn2 Rsrc1 Bmp2k Ndufb6 Thsd7a Hdgfl2 Psmd12 Ormdl2 Npm3 Trappc3 Arid5b Robo3 Tmem63b Ehmt2 Grap
Kdm5b Metap2 Cops8 Prss46 Trim11 Pigm Dpy30 Cdkn2a Slc17a7 Dpf3 Plbd2 Krt12 Tmem129 Lmnb1 Clpp Cdh24 Bltp1 Prdm15 Lgi1 Chst2 Slc29a2 Sowahd Il18rap Ccdc88a Fstl4
